soluble NSF attachment protein activity
Schizosaccharomyces pombe, Gene Ontology annotations

Binding to both N-ethylmaleimide-sensitive fusion protein (NSF) and a cis-SNARE complex (i.e. a SNARE complex in which all proteins are associated with the same membrane) and increasing the ATPase activity of NSF, thereby allowing ATP hydrolysis by NSF to disassemble the cis-SNARE complex.

Identifier: GO:0005483
Synonyms: SNAP
Parent terms: is a protein-macromolecule adaptor activity
Aspect: molecular function
Evidence codes: IBA biological aspect of ancestor; IEA electronic annotation; ISO sequence orthology

Genes annotated directly (1):
- sec17 (alpha SNAP): enables, ISO; IBA; IEA
